# ULK2 (unc-51 like autophagy activating kinase 2)

Organism: Homo sapiens
Source: KEA3, prePPI library
Content: binding partners predicted by PrePPI

Interacting proteins (486):
ROCK1, TLK2, MAST1, VCP, IRAK1, ULK1, CAMKK1, MAP3K2, CAMKK2, ACVR1, LYN, PARD6B, MAP4K3, PPP2R1B, PRKD1, PRKCE, LMTK1, CDK13, PRKAR1B, PPP1R12A, NTRK3, ITK, CBX6, MAP3K10, FGFR2,
MYO3A, ERBB3, CILK1, TAOK1, DMD, PLK1, TRAF6, FN1, PRKAR1A, PIM1, MAP3K7, EPHB3, MIB1, TESK1, RXRA, LIMK1, ACTN3, MINK1, CAMK1, PDPK1, EGFR, CHUK, MAP4K2, PTPN11, PDGFRA,
RB1CC1, CCNB1, PRKG1, MAPKAPK2, GSK3A, SCYL2, AKT3, HDAC2, GABARAPL2, CAMK2D, ACTN2, BBS2, PLS3, PGAM5, SYNGAP1, PPP1CB, ROR2, CCND3, TRIM28, RAF1, CDK14, BMPR2, CDK1, NASP, PAN2,
MAP3K12, PAK6, DYRK1A, TSSK4, NRK, MAP3K13, EPHA4, NOTCH4, PTK2B, LATS1, STK25, IKBKE, MAPK7, EPHA3, DDR2, NEK9, PDPK2P, ACVR2A, STAT1, STK36, RAC1, TRIB2, CSNK1G1, STRADB, SH2B1,
GRK7, NEK11, GNA12, YWHAQ, TNIK, STK38, MAP3K14, SRPK3, PRKG2, PPP5C, CDK3, NEK2, ESR1, JAK2, STK32C, CHEK2, PAFAH1B1, CDK4, MAST2, RPS6KA4, HSPA2, TIAM1, MAP2K4, AGAP3, CLK4,
APP, CDC37, NRBP1, COPA, SSBP3, MAPK1, BCL2, TRIB3, MAP3K1, MTOR, NTRK1, TAOK3, HIPK1, NRBP2, FLNA, MAP4K5, PDGFRB, DCLK1, YES1, PRKD3, ULK4, PLK2, TTBK2, MAP1LC3A, SIK2,
CSNK2A2, AURKA, ROR1, PNCK, PTPRG, EP300, LRRK1, TSSK2, CLK1, WNK2, RPS6KB1, EPHB2, MAP3K8, PKN3, MELK, RTN4, IRAK2, STK24, GNA13, CDK5R1, KSR1, HIPK4, MTA2, MAPKAPK3, PIP5K1C,
CSNK1D, CUL3, GRK1, STK16, SBK1, UHMK1, CSNK2A1, CHEK1, AKT1, MAP4K1, FES, RIPK1, MAPK8, STK39, PRKCZ, PTPRF, IKBKB, MAST3, CDK20, GRB2, RHOQ, PXK, MAP3K6, PRKAG1, NEK3,
NEK5, RPS6KA3, PRKACG, MAP3K5, MMS19, STAT3, MAPK8IP3, STX2, DBN1, RPS6KC1, GRK2, PPP2R2D, MAPKAPK5, MAST4, TAOK2, FYN, CDK17, CSNK1A1, TNK2, PPP1CA, DCC, STK40, STK3, DAPK2, KIT,
TNNI3K, VAV2, BTRC, MYLK3, PSKH1, CCND1, FEM1C, FER, CDK19, LUC7L2, CDC42, PAK3, PHKG2, CDK15, GRK5, NEK7, CCNA2, STK33, SRC, SFN, ABL1, TSSK6, NPR2, ACTB, NEK10,
DYRK4, PAK5, MAP2K2, PRKAA2, EPHA7, STK4, RET, RPS6KA5, CDK9, WNK4, MKNK1, AXL, KIDINS220, CIT, PLK3, BRSK2, RIOK1, MAP1B, FGFR1, HNRNPA2B1, NEK6, HIPK2, ZNF32, YWHAB, TRIB1,
VAV3, RPS6KA6, MBP, ROCK2, PRKACA, EPHA5, NEDD4, PRKCI, POLA2, DYRK1B, ULK3, TRIO, RASA1, DMPK, CKAP4, MAP1LC3B, DOCK7, NLK, EEF1B2, STK32A, PFAS, ERBB2, PRKAG2, MAP3K4, ABL2,
DAPK1, MAP2K5, LATS2, TEC, YWHAH, RHOA, CUL1, CDKL2, CSNK1E, RPS6KB2, MAPK6, SGK3, SLK, PEAK1, CAMK1D, DCLK2, CDC42BPG, STK32B, INPPL1, MAPK14, GSK3B, GABARAP, CDK5, PRKAR2B, PIK3R4,
RPS6KA2, APBB1, GARRE1, WIPI2, NUAK1, SIK1, GNB1, SETDB1, MACF1, ILK, EPHB1, MAP3K3, GAK, AAK1, PRKCB, DCLK3, SMAD2, CDK11A, NOTCH1, TESK2, GNAQ, APC, PRKAB1, ARHGEF18, AKT2,
MAPK3, PTK6, PPP2R2A, DAB2, GRK6, GNAO1, PPP3CA, CSNK2A3, SNRK, SNW1, CSNK1A1L, HSPA5, PRKAA1, ATM, RIPK3, SMAD1, CASK, PRKCD, PAK2, MYLK4, GRK4, STX3, CDC42BPB, PKN2, STMN3,
PRKCQ, AGAP1, KDR, RB1, PRKACB, NCK1, PTK2, HCK, TEX14, NCK2, BTK, BRAF, PRKCA, HIPK3, SIK3, DIXDC1, STK11, RAD23B, TBCK, GABARAPL1, ABI1, NEK8, RSKR, PRKAB2, NEK1,
PPP1CC, ACTN1, CAMK2A, CTNNB1, EZR, IGF1R, TGFBR1, MARK3, TTK, MAP3K20, AURKC, STK17B, BRCA1, MARK4, OBSL1, CDC42BPA, SQSTM1, PAK1, YWHAG, MAPK9, EIF2AK4, YWHAE, CDK8, CDK2, LIMK2,
ACTN4, PRKAR2A, KALRN, BMX, ELAVL1, BMPR1B, NFKB1, PRKCH, DAPK3, CDK6, CAMK2G, CREB1, JAK1, EPHA1, RBL2, KRCC1, PIK3R1, DSTYK, WDR26, SRMS, PAK4, RBL1, SMAD4, ARAF, CAMKV,
PRKD2, SRPK1, MKNK2, HBS1L, LNX1, OXSR1, NIM1K, HSPA8, PHKG1, RYK, MAP4K4, MYLK2, HDAC1, MAP3K19, SPEG, ULK2, SRPK2, MARK2, HSPA4, DYRK2, STK38L, MYLK, MASTL, NEK4, ATL1,
PRKX, MAP2K7, YWHAZ, PKN1, ERN1, MAP2K1, EPHB6, TLK1, SCYL3, CDK11B, PARD3
